# epithelium-like organization

Organism: Dictyostelium discoideum
Source: Gene Ontology annotations
Aspect: biological process
Evidence codes: IMP mutant phenotype

The organization of a polarized cell layer during morphogenesis in protozoa; an example is found during culmination in D. discoideum, involving alpha and beta catenins.

Genes annotated directly (3):
- aarA (hypothetical protein): involved in, IMP PMID:22902739
- rgaA (IQGAP-related protein): involved in, IMP PMID:22902739
- vinA (vinculin A): involved in, IMP (part of regulation of sorocarp development) PMID:22902739

Identifier: GO:0140509
Parent terms: is a anatomical structure morphogenesis
